central nervous system myelin formation
Canis lupus familiaris, Gene Ontology annotations

The process in which the wraps of cell membrane that constitute myelin are laid down around an axon by an oligodendrocyte in the central nervous system.

Identifier: GO:0032289
Synonyms: central nervous system myelin sheath formation; myelin formation in central nervous system
Parent terms: is a myelin assembly; part of central nervous system myelination
Aspect: biological process
Evidence codes: IEA electronic annotation

Genes annotated directly (2):
- MIOS (meiosis regulator for oocyte development): involved in, IEA
- TENM4 (teneurin transmembrane protein 4): involved in, IEA
